# melanoleucophore

Organism: Danio rerio
Source: ZFIN single-gene phenotypes, by affected structure or process
Aspect: zebrafish anatomy

Lecophores that develop from melanophores. Melanoleucophore are located at the margin of the dorsal fin, in the dorsal and ventral lobes of the caudal fin.  Melanoleucophores lack pterdines and carotenoids;  exhibited variably shaped organelles distinct from iridophore reflecting platelets and melanosomes and have crystalline Beta-guanine.  Melanoleucophores  express tyrosinase related protein 1b and purine nucleoside phosphorylase 4a.  Immature cells may contain melanin.

Genes whose perturbation gives this phenotype (1):
- kita (KIT proto-oncogene, receptor tyrosine kinase a): (decreased amount) kita<j1e99/j1e99> ZDB-PUB-190530-2; (absent) kita<b5/b5> ZDB-PUB-190530-2

Identifier: ZFA:0005928
Parent terms: is a leucophore
